# erythema multiforme

Organism: Xenopus tropicalis
Source: Alliance of Genome Resources disease annotations
Evidence codes: IEA electronic annotation

A skin disease that is a type of allergic reaction located in skin, which occurs in response to medications, infections, or illness.

Associated genes (5):
- cd40 (CD40 molecule, TNF receptor superfamily member 5): marker via orthology, IEA based on CD40 (Hsa)
- cd40lg (CD40 ligand (TNF superfamily, member 5, hyper-IgM syndrome)): marker via orthology, IEA based on CD40LG (Hsa)
- mhc2-dab (major histocompatibility complex, class II, DA beta): implicated via orthology, IEA based on HLA-DQB1 (Hsa)
- vegfa (vascular endothelial growth factor A): marker via orthology, IEA based on VEGFA (Hsa)
- vegfb (vascular endothelial growth factor B): marker via orthology, IEA based on VEGFA (Hsa)

Further genes annotated to more specific terms (34):
azgp1 (provisional), clu, gstm1, LOC100490728, LOC101734387, mhc1-uaa, mhc1-uba1.2, mhc1-uba12, mhc1-uba13, mhc1-uba13.2, mhc1-uba13.3, mhc1-uba13.4, mhc1-uba13.5, mhc1-uba14, mhc1-uba15, mhc1-uba16, mhc1-uba16.2, mhc1-uba16.3, mhc1-uba16.4, mhc1-uba2, mhc1-uba2.2, mhc1-uba4, mhc1-uba5, mhc1-uba6, mhc1-uba7.2,
mhc1-uba7.3, mhc1-uba7.4, mhc1-uba7.5, mhc1-uba7.6, mhc1-uca, mhc1-uda, mr1l, nfkbiz, tnf

Identifier: DOID:0050185
Parent terms: is a allergic disease; is a vesiculobullous skin disease; is a Erythema
Child terms with annotated genes: Stevens-Johnson syndrome (35)
